# retinitis pigmentosa 43

Organism: Drosophila melanogaster
Source: Alliance of Genome Resources disease annotations
Evidence codes: IEA electronic annotation

A retinitis pigmentosa that has material basis in mutation in the PDE6A gene on chromosome 5q31-q33.

Associated genes (1):
- Pde6 (Phosphodiesterase 6): implicated via orthology, IEA based on PDE6A (Hsa)

Identifier: DOID:0110379
Synonyms: PDE6A-RELATED CONDITION; PDE6A-RELATED DISORDERS; Rod-cone dysplasia 3; RP43
Parent terms: is a retinitis pigmentosa
